Phenotype: Steppage gait
Species: Homo sapiens
Database: Human Phenotype Ontology gene annotations
Description: An abnormal gait pattern that arises from weakness of the pretibial and peroneal muscles due to a lower motor neuron lesion. Affected patients have footdrop and are unable to dorsiflex and evert the foot. The leg is lifted high on walking so that the toes clear the ground, and there may be a slapping noise when the foot strikes the ground again.
Identifier: HP:0003376
Synonyms: High stepping
Parent terms: is a Gait disturbance

Genes with this phenotype in their diseases (97):
- PLEKHG5 (pleckstrin homology and RhoGEF domain containing G5): Charcot-Marie-Tooth disease recessive intermediate C (OMIM:615376, 1/1)
- HNRNPA1 (heterogeneous nuclear ribonucleoprotein A1): HNRNPA1-related adult-onset distal myopathy (ORPHA:399086, frequent); Amyotrophic lateral sclerosis (ORPHA:803, occasional); distal myopathy 3 (OMIM:610099)
- PDK3 (pyruvate dehydrogenase kinase 3): Charcot-Marie-Tooth disease X-linked dominant 6 (OMIM:300905, 5/5); X-linked Charcot-Marie-Tooth disease type 6 (ORPHA:352675, frequent)
- SBF2 (SET binding factor 2): Charcot-Marie-Tooth disease type 4B2 (OMIM:604563, 1/4)
- ARHGAP19 (Rho GTPase activating protein 19): Charcot-Marie-Tooth disease type 2KK (OMIM:621466, 13/15)
- TARDBP (TAR DNA binding protein): Amyotrophic lateral sclerosis (ORPHA:803, occasional)
- ATP1A1 (ATPase Na+/K+ transporting subunit alpha 1): Charcot-Marie-tooth disease, axonal, type 2DD (OMIM:618036)
- MPZ (myelin protein zero): Charcot-Marie-Tooth disease type 2I (OMIM:607677); Charcot-Marie-Tooth disease type 1B (OMIM:118200); Charcot-Marie-Tooth disease type 2J (OMIM:607736); 1 more
- PMP2 (peripheral myelin protein 2): Charcot-Marie-Tooth disease, demyelinating, type 1G (OMIM:618279)
- COX6A1 (cytochrome c oxidase subunit 6A1): Charcot-Marie-Tooth disease recessive intermediate D (OMIM:616039)
- PRPH (peripherin): Amyotrophic lateral sclerosis (ORPHA:803, occasional)
- POLG (DNA polymerase gamma, catalytic subunit): progressive external ophthalmoplegia with mitochondrial DNA deletions, autosomal recessive 1 (OMIM:258450)
- EGR2 (early growth response 2): Charcot-Marie-Tooth disease type 1D (OMIM:607678); Charcot-Marie-Tooth disease type 3 (OMIM:145900)
- CHCHD10 (coiled-coil-helix-coiled-coil-helix domain containing 10): Amyotrophic lateral sclerosis (ORPHA:803, occasional)
- DCTN1 (dynactin subunit 1): Amyotrophic lateral sclerosis (ORPHA:803, occasional)
- NEK1 (NIMA related kinase 1): Amyotrophic lateral sclerosis (ORPHA:803, occasional)
- TAF15 (TATA-box binding protein associated factor 15): Amyotrophic lateral sclerosis (ORPHA:803, occasional)
- FUS (FUS DNA/RNA binding protein): Amyotrophic lateral sclerosis (ORPHA:803, occasional)
- SPTLC2 (serine palmitoyltransferase long chain base subunit 2): Hereditary sensory and autonomic neuropathy type 1 (ORPHA:36386, frequent)
- DHH (desert hedgehog signaling molecule): 46,XY gonadal dysgenesis-motor and sensory neuropathy syndrome (ORPHA:168563, occasional)
- DNMT3B (DNA methyltransferase 3 beta): Facioscapulohumeral dystrophy (ORPHA:269, frequent)
- INF2 (inverted formin 2): Charcot-Marie-Tooth disease dominant intermediate E (OMIM:614455)
- NEFL (neurofilament light chain): Autosomal dominant Charcot-Marie-Tooth disease type 2E (ORPHA:99939, occasional); Charcot-Marie-Tooth disease type 2E (OMIM:607684, 1/2); Charcot-Marie-Tooth disease dominant intermediate G (OMIM:617882); 1 more
- ATXN2 (ataxin 2): Amyotrophic lateral sclerosis (ORPHA:803, occasional)
- VCP (valosin containing protein): Autosomal dominant Charcot-Marie-Tooth disease type 2Y (ORPHA:435387, occasional); Amyotrophic lateral sclerosis (ORPHA:803, occasional)
- KLHL9 (kelch like family member 9): KLHL9-related early-onset distal myopathy (ORPHA:399081, frequent)
- IGHMBP2 (immunoglobulin mu DNA binding protein 2): Charcot-Marie-Tooth disease axonal type 2S (OMIM:616155)
- GLT8D1 (glycosyltransferase 8 domain containing 1): Amyotrophic lateral sclerosis (ORPHA:803, occasional)
- SCO2 (synthesis of cytochrome C oxidase 2): cardioencephalomyopathy, fatal infantile, due to cytochrome c oxidase deficiency 1 (OMIM:604377, 2/2); Autosomal recessive axonal Charcot-Marie-Tooth disease due to copper metabolism defect (ORPHA:521411, frequent)
- CFAP410 (cilia and flagella associated protein 410): Amyotrophic lateral sclerosis (ORPHA:803, occasional)
- SLC30A10 (solute carrier family 30 member 10): cirrhosis - dystonia - polycythemia - hypermanganesemia syndrome (OMIM:613280)
- CCNF (cyclin F): Amyotrophic lateral sclerosis (ORPHA:803, occasional)
- DARS2 (aspartyl-tRNA synthetase 2, mitochondrial): Charcot-Marie-tooth disease axonal type 2LL (OMIM:621485, 1/1)
- TTN (titin): tibial muscular dystrophy (OMIM:600334); Tibial muscular dystrophy (ORPHA:609, frequent)
- HARS1 (histidyl-tRNA synthetase 1): Autosomal dominant Charcot-Marie-Tooth disease type 2W (ORPHA:488333, frequent); autosomal dominant Charcot-Marie-Tooth disease type 2W (OMIM:616625)
- TDP1 (tyrosyl-DNA phosphodiesterase 1): Spinocerebellar ataxia with axonal neuropathy type 1 (ORPHA:94124, frequent); spinocerebellar ataxia, autosomal recessive, with axonal neuropathy 1 (OMIM:607250, 3/3)
- KARS1 (lysyl-tRNA synthetase 1): Charcot-Marie-Tooth disease recessive intermediate B (OMIM:613641)
- FRG1 (FSHD region gene 1): Facioscapulohumeral dystrophy (ORPHA:269, frequent)
- GRIN2A (glutamate ionotropic receptor NMDA type subunit 2A): Landau-Kleffner syndrome (ORPHA:98818, occasional)
- HSPB1 (heat shock protein family B (small) member 1): Charcot-Marie-Tooth disease axonal type 2F (OMIM:606595); Autosomal dominant Charcot-Marie-Tooth disease type 2F (ORPHA:99940, very frequent)
- COA7 (cytochrome c oxidase assembly factor 7): spinocerebellar ataxia, autosomal recessive, with axonal neuropathy 3 (OMIM:618387)
- HSPB3 (heat shock protein family B (small) member 3): neuronopathy, distal hereditary motor, type 2C (OMIM:613376, 2/2)
- DAO (D-amino acid oxidase): Amyotrophic lateral sclerosis (ORPHA:803, occasional)
- GBF1 (golgi brefeldin A resistant guanine nucleotide exchange factor 1): Charcot-Marie-Tooth Disease, axonal, type 2GG (OMIM:606483)
- DUX4 (double homeobox 4): Facioscapulohumeral dystrophy (ORPHA:269, frequent)
- PRX (periaxin): Charcot-Marie-Tooth disease type 4F (OMIM:614895); Charcot-Marie-Tooth disease type 3 (OMIM:145900)
- ERBB4 (erb-b2 receptor tyrosine kinase 4): Amyotrophic lateral sclerosis (ORPHA:803, occasional)
- LMNA (lamin A/C): Charcot-Marie-Tooth disease type 2B1 (OMIM:605588); Charcot-Marie-Tooth disease type 2B1 (ORPHA:98856, frequent)
- HSPB8 (heat shock protein family B (small) member 8): myopathy, myofibrillar, 13, with rimmed vacuoles (OMIM:621078, 3/3)
- ANXA11 (annexin A11): Amyotrophic lateral sclerosis (ORPHA:803, occasional)
- TBK1 (TANK binding kinase 1): Amyotrophic lateral sclerosis (ORPHA:803, occasional)
- DCAF8 (DDB1 and CUL4 associated factor 8): giant axonal neuropathy 2 (OMIM:610100)
- RAB7A (RAB7A, member RAS oncogene family): Charcot-Marie-Tooth disease type 2B (OMIM:600882, 1/1)
- LRSAM1 (leucine rich repeat and sterile alpha motif containing 1): Charcot-Marie-Tooth disease axonal type 2P (OMIM:614436)
- HINT1 (histidine triad nucleotide binding protein 1): Autosomal recessive axonal neuropathy with neuromyotonia (ORPHA:324442, occasional)
- LRP12 (LDL receptor related protein 12): Amyotrophic lateral sclerosis (ORPHA:803, occasional)
- ADSS1 (adenylosuccinate synthase 1): Adenylosuccinate synthetase-like 1-related distal myopathy (ORPHA:482601, occasional)
- ATL3 (atlastin GTPase 3): Hereditary sensory and autonomic neuropathy type 1 (ORPHA:36386, frequent)
- OPTN (optineurin): Amyotrophic lateral sclerosis (ORPHA:803, occasional)
- VAC14 (VAC14 component of PIKFYVE complex): striatonigral degeneration, childhood-onset (OMIM:617054, 1/2)
- SLC25A46 (solute carrier family 25 member 46): neuropathy, hereditary motor and sensory, type 6B (OMIM:616505)
- UBQLN2 (ubiquilin 2): Amyotrophic lateral sclerosis (ORPHA:803, occasional)
- UNC13A (unc-13 homolog A): Amyotrophic lateral sclerosis (ORPHA:803, occasional)
- VAPB (VAMP associated protein B and C): Amyotrophic lateral sclerosis (ORPHA:803, occasional)
- MTRFR (mitochondrial translation release factor in rescue): hereditary spastic paraplegia 55 (OMIM:615035, 1/2)
- GDAP1 (ganglioside induced differentiation associated protein 1): Charcot-Marie-Tooth disease recessive intermediate A (OMIM:608340)
- PMP22 (peripheral myelin protein 22): Charcot-Marie-Tooth disease type 1E (OMIM:118300); Charcot-Marie-Tooth disease type 1A (OMIM:118220); Charcot-Marie-Tooth disease type 1E (ORPHA:90658, occasional); 1 more
- SPTAN1 (spectrin alpha, non-erythrocytic 1): neuronopathy, distal hereditary motor, autosomal dominant 11 (OMIM:620528, 5/5)
- SOD1 (superoxide dismutase 1): Amyotrophic lateral sclerosis (ORPHA:803, occasional)
- SEL1L (SEL1L adaptor subunit of SYVN1 ubiquitin ligase): progressive ataxia absent speech neurodevelopmental disorder with poor growth and dysmorphic facies (OMIM:621067, 2/2)
- MFN2 (mitofusin 2): Charcot-Marie-Tooth disease type 2A2 (OMIM:609260); Autosomal dominant Charcot-Marie-Tooth disease type 2A2 (ORPHA:99947, occasional); neuropathy, hereditary motor and sensory, type 6A (OMIM:601152, 1/10)
- GNB4 (G protein subunit beta 4): Charcot-Marie-Tooth disease dominant intermediate F (OMIM:615185, 4/7)
- MTTP (microsomal triglyceride transfer protein): Abetalipoproteinemia (ORPHA:14, occasional)
- GAN (gigaxonin): giant axonal neuropathy 1 (OMIM:256850)
- GLE1 (GLE1 RNA export mediator): Amyotrophic lateral sclerosis (ORPHA:803, occasional)
- CLIC2 (CLIC family member 2): X-linked intellectual disability-cardiomegaly-congestive heart failure syndrome (ORPHA:324410, occasional)
- SPTLC1 (serine palmitoyltransferase long chain base subunit 1): amyotrophic lateral sclerosis 27, juvenile (OMIM:620285, 2/3); Hereditary sensory and autonomic neuropathy type 1 (ORPHA:36386, frequent)
- NEB (nebulin): nemaline myopathy 2 (OMIM:256030, 1/7)
- MATR3 (matrin 3): Amyotrophic lateral sclerosis (ORPHA:803, occasional)
- TIA1 (TIA1 cytotoxic granule associated RNA binding protein): distal myopathy, Welander type (OMIM:604454); Distal myopathy, Welander type (ORPHA:603, frequent)
- PPP2R5C (protein phosphatase 2 regulatory subunit B'gamma): Houge-Janssens syndrome 4 (OMIM:621185, 1/1)
- CHMP2B (charged multivesicular body protein 2B): Amyotrophic lateral sclerosis (ORPHA:803, occasional)
- SMCHD1 (structural maintenance of chromosomes flexible hinge domain containing 1): Facioscapulohumeral dystrophy (ORPHA:269, frequent)
- MARS1 (methionyl-tRNA synthetase 1): Charcot-Marie-Tooth disease axonal type 2U (OMIM:616280, 1/1)
- DUX4L1 (double homeobox 4 like 1 (pseudogene)): Facioscapulohumeral dystrophy (ORPHA:269, frequent)
- FIG4 (FIG4 phosphoinositide 5-phosphatase): Amyotrophic lateral sclerosis (ORPHA:803, occasional)
- PFN1 (profilin 1): Amyotrophic lateral sclerosis (ORPHA:803, occasional)
- ATL1 (atlastin GTPase 1): Hereditary sensory and autonomic neuropathy type 1 (ORPHA:36386, frequent)
- SQSTM1 (sequestosome 1): distal myopathy with rimmed vacuoles (OMIM:617158); Distal myopathy, Welander type (ORPHA:603, frequent); Amyotrophic lateral sclerosis (ORPHA:803, occasional)
- NEFH (neurofilament heavy chain): Amyotrophic lateral sclerosis (ORPHA:803, occasional)
- TREM2 (triggering receptor expressed on myeloid cells 2): Amyotrophic lateral sclerosis (ORPHA:803, occasional)
- BICD2 (BICD cargo adaptor 2): autosomal dominant childhood-onset proximal spinal muscular atrophy with contractures (OMIM:615290, 3/18)
- KIF1B (kinesin family member 1B): Charcot-Marie-Tooth disease type 2A1 (OMIM:118210)
- MPV17 (mitochondrial inner membrane protein MPV17): mitochondrial DNA depletion syndrome 6 (hepatocerebral type) (OMIM:256810, 1/1)
- FHL1 (four and a half LIM domains 1): X-Linked Scapuloperoneal Muscular Dystrophy (OMIM:300695)
- ANG (angiogenin): Amyotrophic lateral sclerosis (ORPHA:803, occasional)
- GNE (glucosamine (UDP-N-acetyl)-2-epimerase/N-acetylmannosamine kinase): GNE myopathy (ORPHA:602, frequent)
